Hereditary Neuropathy_CMT_IsolatedAndComplex (part 1 of 2)
Homo sapiens, PanelApp Australia gene panels (green: diagnostic grade; amber: borderline; red: low evidence)

Parent terms: is a Neurology and neurodevelopmental disorders

Genes on the panel (307):
- RBM7: red, (biallelic; SMA-like spinal motor neuropathy; dHMN/dSMA) PMID:27193168
- PDHA1: green, (x-linked; Primary Pyruvate Dehydrogenase Complex Deficiency MIM 312170) PMID:36693417 PMID:33661577
- CASP8: green, (biallelic; Autoimmune lymphoproliferative syndrome, type IIB MIM#607271) PMID:41026346
- ERCC6: green, (biallelic; Cockayne syndrome, type B MIM#133540) PMID:25453614 PMID:20301516
- IARS2: green, (biallelic; Cataracts, growth hormone deficiency, sensory neuropathy, sensorineural hearing loss, and skeletal dysplasia, MIM#	616007) PMID:28328135 PMID:30419932
- SPTLC2: green, (monoallelic; Neuropathy, hereditary sensory and autonomic, type IC, 613640; MONDO:0013337) PMID:20920666 PMID:23658386
- TTR: green, (monoallelic; Amyloidosis, hereditary, transthyretin-related MIM#105210; Cardiomyopathy) PMID:20301373 PMID:8071954
- CFAP276: amber, (monoallelic; Charcot-Marie-Tooth disease, intermediate or demyelinating) PMID:31199454 PMID:32592472
- ATP1A1: green, (monoallelic; Charcot-Marie-Tooth disease, axonal, type 2DD,MIM# 618036; MONDO:0054833) PMID:29499166
- CNTNAP1: green, (biallelic; Hypomyelinating neuropathy, congenital, 3 (MONDO:0017049; MIM#618186)) PMID:29511323 PMID:27881385
- STUB1: green, (biallelic; Spinocerebellar ataxia, autosomal recessive 16, MIM#	615768) PMID:32342324 PMID:32337344
- SACS: green, (biallelic; Charlevoix-Saguenay spastic ataxia (MONDO:0010041; MIM#270550)) PMID:20301432 PMID:20876471
- NDRG1: green, (biallelic; HMSN; Charcot Marie Tooth disease, type 4D, 601455) PMID:10831399 PMID:24136616
- MYH14: green, (monoallelic; Peripheral neuropathy, myopathy, hoarseness, and hearing loss MIM#614369) PMID:21480433 PMID:35274842
- SLC52A3 (solute carrier family 52 member 3): green, (biallelic; Brown-Vialetto-Van Laere syndrome 1 (MIM#211530); dHMN) PMID:20206331
- HINT1: green, (biallelic; Neuromyotonia and axonal neuropathy, autosomal recessive, MIM# 137200; Gamstorp-Wohlfart syndrome, MONDO:0007646) PMID:22961002 PMID:33663550
- IBA57: green, (biallelic; hereditary spastic paraplegia 74, MONDO:0014644) PMID:39227420 PMID:25609768
- TTPA: green, (biallelic; Ataxia with vitamin E deficiency; Early-onset ataxia and sensory axonal neuropathy similar to Friedreich s ataxia, head titubation, normal fat absorption unlike)
- PMM2: green, (biallelic; Neonatal-onset, leukodystrophy, abnormal serum glycoproteins, mental retardation, hypotonia, ataxia, retinitis pigmentosa, seizures, slowly progressive neuropat) PMID:20301507 PMID:20301289
- FLVCR1: green, (biallelic; Ataxia, posterior column, with retinitis pigmentosa, MIM#	609033) PMID:21267618 PMID:21070897
- BAG3: amber, (monoallelic; Myopathy, myofibrillar, 6 (MIM#612954; MONDO:0013061)) PMID:19085932
- MT-TN: green, (mitochondrial; mitochondrial disease MONDO:0044970, MT-TN related)
- FBXO38: amber, (monoallelic; Neuronopathy, distal hereditary motor, type IID, 615575; dHMN/dSMA)
- AAAS: green, (biallelic; HMSN; Glucocorticoid deficiency with achalasia)
- SBF2: green, (biallelic; HMSN; Charcot Marie Tooth disease, type 4B2, MIM#604563) PMID:12554688 PMID:15477569
- PLP1: amber, (x-linked; Pelizaeus-Merzbacher disease (MIM#312080)) PMID:20301361 PMID:11872612
- SUCLA2 (succinate-CoA ligase ADP-forming subunit beta): amber, (biallelic; Mitochondrial DNA depletion syndrome 5 (encephalomyopathic with or without methylmalonic aciduria) (MONDO:0012791; MIM#612073)) PMID:20301762 PMID:35235001
- MT-CO2: green, (mitochondrial; Mitochondrial respiratory chain complex deficiency, MONDO:0000066, MT-CO2-related) PMID:34325999 PMID:30315213
- NRCAM: green, (biallelic; neurodevelopmental disorder with neuromuscular and skeletal abnormalities, MONDO:0859236) PMID:36606341 PMID:35108495
- NAGA: green, (biallelic; Kanzaki disease, MIM#609242)
- DCTN1: green, (monoallelic; Neuronopathy, distal hereditary motor, type 7B, MONDO:0011879) PMID:12627231 PMID:15326253
- ASCC1: green, (biallelic; Spinal muscular atrophy with congenital bone fractures 2) PMID:26924529
- SPTBN4: green, (biallelic; Neurodevelopmental disorder with hypotonia, neuropathy, and deafness MIM#617519) PMID:28540413 PMID:29861105
- CPOX: green, (monoallelic; Coproporphyria, MIM#121300; Harderoporphyria, MIM#121300)
- WARS1: amber, (monoallelic; Neuronopathy, distal hereditary motor, type IX, MIM#617721) PMID:28369220 PMID:31321409
- CHCHD10: green, (monoallelic; Spinal muscular atrophy, Jokela type, MIM# 615048) PMID:22535186 PMID:27066538
- UBA1: green, (x-linked; dHMN/dSMA; Spinal muscular atrophy, X-linked 2, MIM# 301830) PMID:18179898 PMID:32181232
- CCT5: amber, (biallelic; Neuropathy, hereditary sensory, with spastic paraplegia, 256840; HMSN) PMID:16399879 PMID:25124038
- DNM1L: green, (monoallelic; encephalopathy due to mitochondrial and peroxisomal fission defect, MONDO:0054865) PMID:41244260 PMID:38481935
- LAMA2: green, (biallelic; LAMA2-related muscular dystrophy MONDO:0100228) PMID:41765988 PMID:37206914
- ATP7A: green, (x-linked; X-linked distal spinal muscular atrophy type 3 (MONDO:0010338)) PMID:20170900 PMID:33137485
- CYP7B1: green, (biallelic; Childhood to adult-onset spastic paraplegia and bladder dysfunction, periventricular white matter abnormalities on MRI, one patient described with SNCV)
- MFN2: green, (both monoallelic and biallelic; Charcot-Marie-Tooth disease, axonal, type 2A2A 609260; Charcot-Marie-Tooth disease, axonal, type 2A2B, MIM# 617087) PMID:15064763 PMID:15549395
- DARS2 (aspartyl-tRNA synthetase 2, mitochondrial): green, (biallelic; Charcot-Marie-Tooth disease, axonal, type 2LL, MIM# 621485) PMID:20506600 PMID:19592391
- AFG3L2: green, (biallelic; Spastic ataxia 5, autosomal recessive, MIM# 614487, MONDO:0013776; Early-onset spastic paraplegia, later myoclonic epilepsy, sensory-motor axonal neuropathy, at) PMID:22022284 PMID:25401298
- MTMR2: green, (biallelic; Charcot-Marie-Tooth disease, type 4B1, 601382; HMSN) PMID:10802647 PMID:16249189
- CAPRIN1: green, (monoallelic; Childhood Dementia; Myoclonus-Ataxia) PMID:39878554
- EXOSC9: green, (biallelic; Pontocerebellar hypoplasia, type 1D, MIM# 618065) PMID:30690203 PMID:29727687
- BSCL2: green, (monoallelic; Neuropathy, distal hereditary motor, type VC, MIM# 619112) PMID:14981520 PMID:15732094
- PLA2G6: green, (biallelic; Infantile neuroaxonal dystrophy 1 (MIM#256600); Neurodegeneration with brain iron accumulation 2B (MIM#610217)) PMID:29859652
- TECPR2: green, (biallelic; Spastic paraplegia 49, autosomal recessive; HSAN/SFN)
- PLEKHG5: green, (biallelic; hereditary peripheral neuropathy MONDO:0020127, PLEKHG5-related) PMID:17564964 PMID:23777631
- BANF1: red, (monoallelic; Hereditary peripheral neuropathy, MONDO:0020127, BANF1-related) PMID:36980188
- TTC19: green, (biallelic; Mitochondrial complex III deficiency, nuclear type 2, MIM#615157) PMID:40946707 PMID:37927170
- VAPB: green, (monoallelic; Adult proximal spinal muscular atrophy, autosomal dominant; dHMN/dSMA) PMID:15372378 PMID:32162544
- SYT2: green, (monoallelic; Myasthenic syndrome, congenital, 7, presynaptic; HMSN) PMID:25192047 PMID:30533528
- NAGLU: amber, (monoallelic; ?Charcot-Marie-Tooth disease, axonal, type 2V, 616491; HSAN/SFN)
- PLAAT3: green, (biallelic; Lipodystrophy, familial partial, type 9, MIM# 620683)
- MT-TV: green, (mitochondrial; Mitochondrial disease (MONDO:0044970), MT-TV-related) PMID:9450773 PMID:12056939
- VWA1: green, (biallelic; Hereditary motor neuropathy) PMID:33459760 PMID:33693694
- TUBB3 (tubulin beta 3 class III): green, (monoallelic; Fibrosis of extraocular muscles, congenital, 3A (MIM#600638); Neuropathy) PMID:20074521 PMID:34652576
- EGR2: green, (both monoallelic and biallelic; Charcot-Marie-Tooth disease, type 1D 607678 AD; Dejerine-Sottas disease 145900 AD, AR) PMID:11523566 PMID:31852952
- PEX10: green, (biallelic; Failure to thrive, facial dimorphism, agenesis of the corpus callosum, death in first year of life, axonal motor neuropathy, progressive ataxia and sensory-moto) PMID:27230853 PMID:20695019
- HYCC1: amber, (biallelic; HMSN; Congenital cataracts, global developmental delay from 1 year, diffuse cerebral hypomyelination on MRI, neuropathy with SNCV)
- PCK2: amber, (biallelic; Peripheral neuropathy (MONDO#0005244), PCK2-related) PMID:36845668
- DDHD1: green, (biallelic; Hereditary spastic paraplegia 28, MONDO:0012256)
- SORD: green, (biallelic; isolated hereditary neuropathy; Sorbitol dehydrogenase deficiency with peripheral neuropathy (SORDDPN), MIM#618912) PMID:32367058
- HSPB8: green, (monoallelic; HMSN, dHMN/dSMA; Neuropathy, distal hereditary motor, type IIA, 158590) PMID:15122253 PMID:15565283
- SCO2: green, (biallelic; autosomal recessive axonal charcot-marie-tooth disease due to copper metabolism defect MONDO:0033850) PMID:29351582 PMID:31844624
- SPTLC1: green, (monoallelic; Juvenile amyotrophic lateral sclerosis-27, MIM#620285; HSAN/SFN) PMID:11242114 PMID:11242106
- ELP1: green, (biallelic; Dysautonomia, familial, MIM# 223900; Riley-Day syndrome MONDO:0009131) PMID:11179008 PMID:11179021
- DNM2: green, (monoallelic; Charcot-Marie-Tooth disease, axonal type 2M, MIM# 606482; Charcot-Marie-Tooth disease, dominant intermediate B, MIM# 606482) PMID:15731758 PMID:17636067
- SMN1: green, (biallelic; Spinal muscular atrophy-1, MIM# 253300; Spinal muscular atrophy-2, MIM# 253550)
- SPG7: red, (biallelic; hereditary spastic paraplegia 7, MONDO:0011803) PMID:35348942 PMID:38549004
- GJC2: green, (biallelic; Leukodystrophy, hypomyelinating, 2, MIM#	608804)
- APTX: green, (biallelic; Ataxia, early-onset, with oculomotor apraxia and hypoalbuminemia (MIM#208920)) PMID:11586299
- SH3TC2: green, (both monoallelic and biallelic; HMSN; Charcot Marie Tooth disease, type 4C, 601596) PMID:19744956 PMID:20220177
- ABCA1 (ATP binding cassette subfamily A member 1): green, (biallelic; Tangier Disease (MONDO:0008783; MIM#205400)) PMID:29582519 PMID:4165386
- ERCC4: green, (biallelic; ERCC4-related neuropathy MONDO:0100545) PMID:38040034 PMID:35699229
- COX18: green, (biallelic; Mitochondrial complex IV deficiency, nuclear type 25, MIM# 621487; Charcot-Marie-Tooth disease, axonal, type 2MM, MIM# 621488) PMID:37468577 PMID:40830826
- NGF: green, (biallelic; HSAN/SFN; Neuropathy, hereditary sensory and autonomic, type V, MIM# 608654) PMID:14976160 PMID:20978020
- AP5Z1: green, (biallelic; AP5Z1-related neuropathy; hereditary spastic paraplegia 48, MONDO:0013342) PMID:27606357 PMID:26085577
- MADD: green, (biallelic; hereditary sensory and autonomic neuropathy (HSAN) MONDO:0015364) PMID:32761064
- GNE: amber, (biallelic; GNE-related motor neuropathy MONDO:0100546) PMID:33094863
- TRPA1: red, (monoallelic; Episodic pain syndrome, familial, 1; HSAN/SFN) PMID:20547126
- SLC25A19: green, (biallelic; Progressive demyelinating neuropathy with bilateral striatal necrosis MONDO:0013382) PMID:20301539
- GAN: green, (biallelic; Giant axonal neuropathy-1, MIM# 256850) PMID:11062483
- KLHL13: red, (x-linked; HMSN) PMID:24627108
- GAA: green, (biallelic; glycogen storage disease II, MONDO:0009290) PMID:39731073 PMID:34864681
- MTTP: green, (biallelic; Abetalipoproteinemia (MIM#200100); Young onset) PMID:33994405
- AMACR: green, (biallelic; Alpha-methylacyl-CoA racemase deficiency (MIM#614307); Retinopathy, myelopathy, axonal or SNCV neuropathy, elevated phytanic and pristanic acids) PMID:36108118 PMID:10655068
- OPA1 (OPA1 mitochondrial dynamin like GTPase): green, (monoallelic; Optic atrophy plus syndrome (MIM#125250)) PMID:16240368 PMID:18065439
- ARHGAP19: green, (biallelic; Charcot-Marie-Tooth disease, axonal, type 2KK, MIM# 621466) PMID:41086021
- IFRD1: red, (monoallelic; Hereditary spastic paraplegia MONDO:0019064, IFRD1-related) PMID:29362493 PMID:19409521
- GALC: amber, (biallelic; Krabbe Disease MIM#245200) PMID:20301416 PMID:21070211
- MCM3AP: green, (biallelic; Peripheral neuropathy, autosomal recessive, with or without impaired intellectual development, 618124) PMID:24123876 PMID:28633435
- APOA1: green, (monoallelic; Amyloidosis, 3 or more types	105200; Renal failure, Axonal sensory-motor neuropathy, amyloid nephropathy)
- PIEZO2: green, (biallelic; arthrogryposis, distal, with impaired proprioception and touch, MONDO:0014941) PMID:31968264 PMID:30941898
- DYNC1H1: green, (monoallelic; Charcot-Marie-Tooth disease, axonal, type 20, MIM# 614228) PMID:21820100 PMID:32788638
- MED25: red, (biallelic; Charcot-Marie-Tooth disease, type 2B2	MIM#605589) PMID:19290556 PMID:30039206
- NIPA1: green, (monoallelic; Spastic paraplegia 6) PMID:21419568
- MT-TY (mitochondrially encoded tRNA tyrosine): green, (mitochondrial; Mitochondrial disease (MONDO:0044970), MT-TY-related) PMID:11071502 PMID:11756614
- MT-ATP6: green, (mitochondrial; Mitochondrial complex V (ATP synthase) deficiency, MONDO:0014471, MT-ATP6-related) PMID:39677188 PMID:38549004
- LYST: green, (biallelic; Chediak-Higashi syndrome MIM#214500; MONDO:0008963) PMID:24521565 PMID:15790783
- VCP: green, (monoallelic; Charcot-Marie-Tooth disease, type 2Y, MIM# 616687) PMID:25125609 PMID:25878907
- AMPD2: red, (biallelic; Global developmental delay, spasticity, seizures, dysmorphic facies, axonal neuropathy, agenesis of the corpus callosum and cerebellar hypoplasia on MRI) PMID:27066553
- KLC2: green, (biallelic; Spastic paraplegia, optic atrophy, and neuropathy MIM#609541) PMID:26385635
- GBF1: green, (monoallelic; Charcot-Marie-Tooth disease, dominant intermediate A, MIM# 606483; Axonal Neuropathy) PMID:32937143
- DRP2: green, (x-linked; Peripheral neuropathy, MONDO:0005244, DRP2-related) PMID:22764250 PMID:26227883
- ZFYVE26: green, (biallelic; Spastic paraplegia 15 MIM#270700) PMID:17661097 PMID:19438933
- HEXA: green, (biallelic; Usually infantile-onset, developmental delay and cognitive decline, visual loss ( cherry red spot ), motor>sensory neuronopathy, hypometric saccades, adult-onse) PMID:17015493 PMID:18642377
- TYMP (thymidine phosphorylase): green, (biallelic; Mitochondrial DNA depletion syndrome 1 (MNGIE type); HMSN)
- FICD (FIC domain protein adenylyltransferase): green, (biallelic; Spastic paraplegia 92, autosomal recessive, MIM# 620911) PMID:36136088
- ACOX1: green, (monoallelic; Mitchell syndrome, MIM# 618960) PMID:32169171
- INF2: green, (monoallelic; Charcot Marie Tooth disease, dominant intermediate E, 614455; HMSN) PMID:22187985 PMID:30680856
- SOD1: green, (monoallelic; Hereditary peripheral neuropathy, MONDO:0020127, SOD1-related) PMID:39932579
- PNPT1: green, (both monoallelic and biallelic; combined oxidative phosphorylation defect type 13, MONDO:0013977; spinocerebellar ataxia type 25, MONDO:0012103) PMID:39924761 PMID:39899068
- SCN10A: green, (monoallelic; HSAN/SFN; Episodic pain syndrome, familial, 2, 615551) PMID:23115331 PMID:33775738
- FAH: green, (biallelic; Tyrosinemia, type I, MIM#	276700)
- ADPRS (ADP-ribosylserine hydrolase): green, (biallelic; Neurodegeneration, childhood-onset, stress-induced, with variable ataxia and seizures (MIM#618170)) PMID:30100084 PMID:30401461
- DNAJA3: amber, (biallelic; Mitochondrial disease, MONDO:0044970, DNAJA3-related) PMID:34750646 PMID:30770860
- ATL3: green, (monoallelic; neuropathy, hereditary sensory, type 1F (MONDO:0014286)) PMID:24459106 PMID:30666337
- PPOX: green, (both monoallelic and biallelic; Porphyria variegata, MIM#	176200; Variegate porphyria, childhood-onset, MIM# 620483) PMID:9811936 PMID:11286631
- AGTPBP1: green, (biallelic; Neurodegeneration, childhood-onset, with cerebellar atrophy, MONDO:0032650)
- OPA3: green, (monoallelic; Optic atrophy 3 MONDO:0008133) PMID:31119193 PMID:28050599
- NDC1: green, (biallelic; Neurodevelopmental disorder with achalasia, polyneuropathy, and alacrima, MIM# 621328) PMID:39003500 PMID:19782045
- NTRK1 (neurotrophic receptor tyrosine kinase 1): green, (biallelic; hereditary sensory and autonomic neuropathy type 4 MONDO:0009746) PMID:20301726 PMID:11310631
- NEFH: green, (monoallelic; Charcot-Marie-Tooth disease, axonal, type 2CC, 616924; HMSN) PMID:30992180 PMID:27040688
- SLC12A6: green, (both monoallelic and biallelic; Andermann syndrome; Hereditary Motor and Sensory Neuropathy with Agenesis of the Corpus Callosum) PMID:31439721
- SURF1 (SURF1 cytochrome c oxidase assembly factor): green, (biallelic; Leigh syndrome, due to COX IV deficiency, 256000; HMSN)
- AARS1: green, (monoallelic; Charcot-Marie-Tooth disease, axonal, type 2N, MIM# 613287) PMID:20045102 PMID:22009580
- GDAP1: green, (both monoallelic and biallelic; Charcot-Marie-Tooth disease, axonal, type 2K 607831, MIM# Charcot-Marie-Tooth disease, axonal, with vocal cord paresis, MIM# 607706; Charcot-Marie-Tooth disease) PMID:16172208 PMID:21753178
- LITAF: green, (monoallelic; Charcot-Marie-Tooth disease, type 1C, MIM# 601098; MONDO:0010995) PMID:12525712 PMID:19541485
- XRCC1: green, (biallelic; Spinocerebellar ataxia, autosomal recessive 26 MIM#617633) PMID:28002403 PMID:29472272
- ERCC8: green, (biallelic; Cockayne syndrome, type A MIM#216400)
- ARSA: green, (biallelic; Metachromatic leukodystrophy, MIM# 250100; Severe late infantile form with mental retardation and severe course. Regression before 30 months)
- NAMPT: red, (biallelic; hereditary motor and sensory neuropathy MONDO:0015358) PMID:41004591
- VRK1: green, (biallelic; Neuronopathy, distal hereditary motor, autosomal recessive 10, MIM# 620542) PMID:31560180 PMID:32242460
- YARS1: green, (monoallelic; Charcot-Marie-Tooth disease, dominant intermediate C, MIM# 608323; MONDO:0012012) PMID:16429158 PMID:24354524
- MORC2: green, (monoallelic; Developmental delay, impaired growth, dysmorphic facies, and axonal neuropathy, MIM# 619090) PMID:32693025 PMID:26497905
- MARS1 (methionyl-tRNA synthetase 1): red, (monoallelic; HMSN; Charcot-Marie-Tooth disease, axonal, type 2U, 616280) PMID:23729695 PMID:24354524
- ATAD3A (ATPase family AAA domain containing 3A): green, (monoallelic; Harel-Yoon Syndrome (MIM#6173183)) PMID:27640307
- ZC4H2: green, (x-linked; Wieacker-Wolff syndrome, MONDO:0010758) PMID:40443119
- KIF1B: red, (monoallelic; Charcot Marie Tooth disease, type 2A1, 118210; HMSN) PMID:11389829 PMID:30126838
- PNPLA6: green, (biallelic; Laurence-Moon Syndrome (LMS) MIM#245800; Spastic Paraplegia Type 39 MIM#612020) PMID:25299038 PMID:18313024
- SCYL1: green, (biallelic; Spinocerebellar ataxia, autosomal recessive 21 (MIM#616719); acute infantile liver failure-cerebellar ataxia-peripheral sensory motor neuropathy syndrome (MONDO) PMID:26581903 PMID:30531813
- HSPB1: green, (both monoallelic and biallelic; Charcot-Marie-Tooth disease axonal type 2F MONDO:0011687) PMID:21785432 PMID:15122254
- KIF21A: green, (monoallelic; Fibrosis of extraocular muscles, congenital, 1/3B, MIM#135700) PMID:37921537 PMID:39643435
- TRPV4: green, (monoallelic; HMSN, dHMN/dSMA; Hereditary motor and sensory neuropathy, type IIc, MIM# 606071)
- SNAP29: green, (biallelic; Cerebral dysgenesis, neuropathy, ichthyosis, and palmoplantar keratoderma syndrome (CEDNIK) Syndrome (MONDO:0012290) (MIM#609528); Cerebral Dysgenesis and sever) PMID:33977139
- MFF: amber, (biallelic; Encephalopathy due to defective mitochondrial and peroxisomal fission 2 MIM# 617086) PMID:26783368
- MT-TW: green, (mitochondrial; Mitochondrial disease (MONDO:0044970), MT-TW-related) PMID:7695240 PMID:9266739
- ATL1 (atlastin GTPase 1): green, (monoallelic; Neuropathy, hereditary sensory, type ID , MIM#613708; MONDO:0013381) PMID:21194679 PMID:24604904
- COX6A1: green, (biallelic; Charcot Marie Tooth disease, recessive intermediate D, MIM#616039; MONDO:0014467) PMID:25152455 PMID:26302975
- GLA: green, (x-linked; Cardiomyopathy; HSAN/SFN) PMID:19318041 PMID:22497776
- SOX10: green, (monoallelic; PCWH Syndrome (MIM#609136; MONDO:0012198)) PMID:15004559
- SIGMAR1: green, (biallelic; ?Distal spinal muscular atrophy, autosomal recessive 2; dHMN/dSMA) PMID:31511340
